GO term: molybdenum ion binding
Species: Dictyostelium discoideum
Database: Gene Ontology annotations
Description: Binding to a molybdenum ion (Mo).
Identifier: GO:0030151
Synonyms: Mo ion binding; molybdenum binding
Parent terms: is a transition metal ion binding
Aspect: molecular function
Evidence codes: IEA electronic annotation

Genes annotated directly: enables, IEA (6):
- DDB_G0270652 (molybdenum cofactor sulfurase domain-containing protein)
- DDB_G0275953 (molybdenum cofactor sulfurase domain-containing protein)
- DDB_G0277999 (molybdenum cofactor sulfurase domain-containing protein)
- DDB_G0278893 (hypothetical protein)
- DDB_G0288165 (molybdenum cofactor sulfurase domain-containing protein)
- mocos (molybdenum cofactor sulfurase)
